Organism: Mus musculus
Source: Rat Genome Database disease ontology annotations
Evidence codes: IAGP association of genotype and phenotype; ISO sequence orthology

Genes annotated directly (1):
- Reep6 (receptor accessory protein 6): IAGP from MouseDO; ISO from OMIM; ISO from ClinVar PMID:25741868

Disease: retinitis pigmentosa 77
A retinitis pigmentosa that has material basis in mutation in the REEP6 gene on chromosome 19p13.
Identifier: DOID:0080350
Synonyms: REEP6-RELATED CONDITION; REEP6-RELATED DISORDERS; RP77
Parent terms: is a autosomal recessive disease; is a retinitis pigmentosa
